NKX2-2 (NK2 homeobox 2)
Homo sapiens, ChEA3 tissue library, innate immunity

Content: genes co-expressed with the factor in samples of this tissue

Co-expressed genes (300):
CTC-412M14.6 RP11-434D2.11 RP11-424E7.3 RP11-420K14.1 PPIAP27 LL0YNC03-29C1.1 CTC-260E6.9 AC005741.2 UGT2B25P CXCL17 HMGN1P9 CTB-60B18.17 OR52E7P OR2M5 OR8A2P UBTFL7 TOPORSLP OR2T12 RP11-322A17.3 SNHG28 RP11-561C5.1 CTB-1144G6.5 VN1R12P RP11-440L16.1 BSNDP1
GOLGA2P3Y CCDC70 KB-1572G7.4 TAF9P3 OR4K13 RP11-125F14.2 VN1R7P RP11-399D15.1 KRT77 RFKP2 OR8U1 P2RY4 C9orf57 RP11-778D9.9 CT47A12 RP11-287F9.1 CTD-2509G16.1 RP4-667H12.4 RP11-265D19.7 RP11-622O11.5 BTG3P1 OR8B8 DEFB136 OR4Q3 REG1A
RP11-12D24.6 PRAMEF31P TET1P1 OR8I2 SDHCP4 OR4K8P CYLC1 EPYC PRB3 UBE2V1P3 GSX1 AC073063.10 IGLVI-38 OR2J1 USP9YP2 OR1D3P OR2AH1P OR5M11 GU182343.7 CDY22P TRIM60P15 RPL35AP18 RP11-754I20.1 RP11-481L19.3 PRAMEF33
PRAMEF10 OR4N1P OR5D17P AC255093.1 KRTAP1-4 RPL7AP61 RP11-1082I11.2 OR4A12P RP11-745K9.2 OR51B3P C3orf85 KRT90P ZNF877P RP11-486M3.2 RP11-11L12.2 TRIM77BP OR5M3 AC016907.2 CLDN8 TUBB4BP4 MTND3P24 RP11-1315F8.2 KRT74 AC005559.3 C2orf69P4
NOL8P1 TRIM51DP OR8H2 RP11-463J7.3 MTCO3P46 RP11-512G4.1 FAM9A CCDC185 MTCO2P21 RP11-962G15.2 AC132479.4 FOXN1 RP11-329N22.2 RP11-674I16.1 RPL6P5 FTH1P25 RPL21P112 CPA2 BNIP3P34 UBBP5 RP11-525E9.1 MTND2P19 OR2D2 OR51A1P TUBB4AP1
RPSAP72 RP11-566K19.9 AC012075.1 OR5AC2 SLC9B1P1 OR13Z3P ATP5F1EP1 SLC47A1P1 SPO11 MTND5P18 RP11-187E13.3 HSPB1P1 RP11-440I14.4 HMGB3P2 RP11-408E5.4 OR52J1P GS1-345D13.1 RP11-131K17.1 KRT8P32 RP6-127F18.2 MTND6P19 ADAM2 BRDTP1 WBP1LP12 RNF11P2
CGB7 NIPA2P2 MTND6P10 TRIM60P13 KLK15 RP11-380I20.2 SZRD1 OR5H8 CEACAMP10 COX6B1P6 OR4A5 AK6P1 RP11-23J9.3 AC005255.6 CTB-16J4.1 AP000647.3 NDUFA5P9 VN1R8P GPR78 RP11-84A14.6 RNF6P1 RP1-249C1.1 RBPMS2 MTND1P24 OR7E90P
RP11-293B7.1 ARL2BPP3 MTND5P4 PRR21 SMIM9 MTND2P33 MTND1P2 ENTPD2 ALPG RP11-335L23.2 UGT2B29P IGKV2-38 HMGB1P18 RP11-816B4.1 CTD-2552B11.3 MRPS17P5 BTF3L4P4 RP1-317E23.6 RP11-536C10.3 FTHL17 OR4D5 HHATL PGBD4P8 SCGB1D1 RP11-565H13.3
CTD-2335L22.6 NF1P1 RP11-68D16.2 FGF7P2 AC010646.3 XKRYP4 XKRYP5 RP11-822E23.4 TTLL8 AC092638.1 AC004019.10 OR10T1P UGT2B24P SLCO1B1 NCR2 BUD31P1 RP11-24M17.5 HS3ST6 RP11-478C6.1 RP11-573G6.2 AC018638.1 GSTT2 SSR1P1 RPL31P20 RP11-578F21.2
RP11-348M3.2 GEMIN8P2 RAB28P5 AC245015.1 TMEM256P1 CTD-2587H24.1 RP11-467I20.4 RP11-530A18.1 MYH14 GOLGA6L3P OR2A9P DYNLRB1 ZNF602P RP11-530I17.2 HMGB1P46 TNP2 RP1-197J16.2 MTND2P24 STAC2 AC019185.2 RPS3AP2 COX6B1P2 MLXIPL FOXG1 RP3-393B19.1
RP11-174C7.3 OR5B21 CTC-258N23.3 EID3 RP11-645C24.4 C10orf62 HTR4 NANOGP10 FUNDC2P3 RP11-123K3.4 AC010153.3 IMPG1 MTND6P4 RP11-386M24.4 HSPA8P17 RPL12P47 HMGB3P23 TRIM51 AC104389.31 PGBD4P2 SLC9A3P1 KRTAP9-8 RP1-321E8.4 NLRP9P1 GJA10
CT83 RP11-760D2.4 OR2D3 RP11-417D4.1 RP5-964H19.2 RP11-255B23.1 BCAR1P2 FAM166AP6 CTBP2P1 CTD-2651C21.3 AC115115.4 UGT2B26P OR2AS1P MUC4 KRTAP5-5 DIRC1 MTND4LP25 RBMY2UP RPL10AP5 PPP1R10 OR7E33P DLX4 AC139712.2 TSPY4 KRT18P46
